Organism: Homo sapiens
Source: CellMarker 2.0
Tissue: Peripheral blood
Condition: normal

Marker genes (3):
- CD3: company (PMID )
- PTPRC (protein tyrosine phosphatase receptor type C): reported as CD45; company (PMID )
- CD4 (CD4 molecule): company (PMID )

Cell type: CD4+ T helper cell, Peripheral blood
Cell Ontology: CL:0000492
